# Echovirus E21 3D

Organism: Homo sapiens
Source: Enrichr library Virus-Host PPI P-HIPSTer 2020
Set type: human proteins that interact, or are predicted to interact, with a virus or viral protein
Resource: http://phipster.org/

Genes (62):
ACBD7, ACTN1, APP, ATM, ATP1B1, BAG3, BRCA1, CAND1, CD55, CD8A, CDK2, CTNNB1, CUL1, CUL3, CUL5, CXADR, DHX9, EGFR, ESR1, EZR, GRB2, H2AC1, H2AC11, H2AC12, H2AC14,
H2AC18, H2AC20, H2AC25, H2AC4, H2AC6, H2AC7, H2AJ, H2AX, H4C1, HBM, HSPA4, ING2, MSN, NPM1, PLS3, POU2F1, PSMD1, RAD23B, SF3A1, SFN, SKP1, SMARCA5, STAT3, SUMO2, TAP2,
TCERG1, TERF2, TP53, TRIB3, UBC, UBD, YWHAB, YWHAE, YWHAG, YWHAH, YWHAQ, YWHAZ
